# Systolic hypertension

Organism: Homo sapiens
Source: DisGeNET, all sources
Class: Disease or Syndrome

Score below 0.1, mostly text-mined (19):
- SHBG (sex hormone binding globulin)
- SELENBP1 (selenium binding protein 1)
- CCHCR1 (coiled-coil alpha-helical rod protein 1)
- ALB (albumin)
- MME (membrane metalloendopeptidase)
- APOE (apolipoprotein E)
- CRP (C-reactive protein)
- DBP (D-box binding PAR bZIP transcription factor)
- DRD2 (dopamine receptor D2)
- ELN (elastin)
- MMP12 (matrix metallopeptidase 12)
- PPARG (peroxisome proliferator activated receptor gamma)
- PTGIS (prostaglandin I2 synthase)
- REN (renin)
- TGM2 (transglutaminase 2)
- TNFSF14 (TNF superfamily member 14)
- GGTLC1 (gamma-glutamyltransferase light chain 1)
- SLC35F3 (solute carrier family 35 member F3)
- LOC102724197 (inactive glutathione hydrolase 2)

UMLS: C0221155
